DisGeNET Gene-Disease Associations
Organism: Homo sapiens
Source: Harmonizome
Gene-disease associations sourced from curated repositories, GWAS catalogues, animal models and the scientific literature

ATP2A2, DISC1, DLX4, EIF4EBP1 (Major Psychiatric Illness)
TNFSF13, TP53 (Carcinoma Of Glottis)
HMGA2 (Benign Mesenchymoma)
CD274 (Focal Thyroiditis)
CCHCR1, DBP, SELENBP1, SHBG (Supine Hypertension)
TP53 (Urothelial Cancer Of Renal Pelvis)
CD86, ICOS, ICOSLG, NCAM1, TNF (Recurrent Rhabdomyosarcoma)
VIM (Neoplasm Of Cornea)
MARK3 (Visual Impairment And Progressive Phthisis Bulbi)
IFNG (Intestinal Microsporidiosis)
FGF23, PTH (Adynamic Bone Disease)
ZFTRAF1 (Reversible Pulpitis)
SLC17A5 (Echovirus Enteritis)
NF2, PDGFB, SMARCB1, SUFU, TRH (Hypothalamic Hypothyroidism; A type of hypothyroidism that results from a defect in thyrotropin-releasing hormone activity. (Human Phenotype Ontology, HP_0008237))
ZIC3 (Posteriorly Placed Anus)
DUX4, SMCHD1 (Arhinia, Choanal Atresia, And Microphthalmia)
DDX59 (Ectopic Accessory Finger-Like Appendage)
CACNA1S, SCN4A (Normokalemic Periodic Paralysis)
PHEX (Anorgasmia)
HK1 (Hemolytic Anemia Due To Hexokinase Deficiency)
IL10 (Milk Protein Allergy)
HEXA, ICAM1 (Erysipelothrix Infection)
CYP51A1, POMC (Seborrheic Dermatitis Of Scalp)
IL10 (Chronic Malaria)
BFSP2, CRYBB2, GJA8, NHS, SEC23A (Sutural Cataract; A type of congenital cataract in which the opacity follows the anterior or posterior Y suture. (Human Phenotype Ontology, HP_0010695))
APOE, FCER1G, LDLR (Lipoprotein Glomerulopathy)
ADAMTS1, DES (Primary Leiomyosarcoma)
PITX1 (Astrocytic Hamartoma)
BHLHE40, PLAGL1, ZACN (Perianal Warts)
ELOVL4, IMPG1, PRDM13, RIMS1 (Chorioretinal Atrophy, Progressive Bifocal)
